negative regulation of cell projection organization
Homo sapiens, Gene Ontology annotations

Any process that stops, prevents, or reduces the frequency, rate or extent of a process involved in the formation, arrangement of constituent parts, or disassembly of cell projections.

Identifier: GO:0031345
Synonyms: down regulation of cell projection organization; down-regulation of cell projection organization; downregulation of cell projection organization; negative regulation of cell projection organisation
Parent terms: is a regulation of cell projection organization; is a negative regulation of cellular component organization
Regulates: negatively regulates cell projection organization
Child terms with annotated genes: negative regulation of neuron projection development (106); negative regulation of dendrite morphogenesis (5); negative regulation of plasma membrane bounded cell projection assembly (46); negative regulation of neuron projection arborization (1); negative regulation of lamellipodium organization (9); negative regulation of dendritic spine maintenance (8)
Aspect: biological process
Evidence codes: IEA electronic annotation; ISS sequence or structural similarity

Genes annotated directly (2):
- SPRY2 (sprouty RTK signaling antagonist 2): involved in, ISS (occurs in cardiocyte); IEA
- GLCE (glucuronic acid epimerase): involved in, IEA

Further genes annotated to more specific terms (161):
ABI3, ACP4, ADCY6, AKT1, AMIGO3, APOE, APP, ARF6, ARHGAP24, ARHGAP4, ARHGAP44, ARPIN, BAG5, BCL11A, CARM1, CBFA2T2, CCL21, CCP110, CD38, CDH1, CDK10, CDKL3, CEP128, CEP97, CERS2,
CFL1, CIB1, CRMP1, DAB2, DCC, DENND5A, DGUOK, DIP2B, DKK1, DPYSL3, DPYSL5, DRAXIN, DTNBP1, EFNA1, EFNB2, EFNB3, EPHA4, EPHA7, EVI5L, EVL, FGF13, FIGNL2, FKBP4, FYN, GAK,
GDI1, GDI2, GFI1, GORASP1, GRIN2B, GRIN3A, GRM5, HDAC2, HES1, HRG, IL15RA, INPP5F, ITM2C, KANK1, KATNIP, KIAA0319, KIF24, KREMEN1, LIMA1, LIMK2, LPAR1, LRP4, LRRK2, LUZP1, MAG,
MAP2, MAP4, MARCHF7, MCF2, MDM2, MGARP, MINAR1, MIR196A1, MIR210, MIR214, MIR219A1, MIR30B, MPHOSPH9, MT3, MYLIP, NEU4, NGEF, NLGN1, NR2F1, NRXN1, ODF2L, PAFAH1B1, PAQR3, PFN2, PLXNB3,
PMP22, PRAG1, PRKCD, PRNP, PTEN, PTPN1, PTPN9, PTPRG, PTPRO, PTPRS, RAB10, RAB29, RAB3IP, RAP1GAP, RAPGEF2, RGMA, RIT2, RNF6, RTCA, RTN4, RTN4R, RTN4RL1, RTN4RL2, RUFY3, SEMA3A,
SEMA3G, SEMA5A, SEMA6C, SEMA6D, SLIT1, SLIT2, SNAPIN, SPOCK1, SPP1, SPRY3, SRGAP2C, STAP1, STMN2, STMN3, STX1B, TACSTD2, TBC1D30, TBC1D7, TCHP, TESK1, THOC2, THY1, TRAK2, TRIM32, TRIM46,
TRPC5, TRPV4, TSKU, ULK1, ULK2, WDR44, WNT3A, YAP1, YWHAH, ZNF296, ZNF365
